hematopoietic cell lineage
Homo sapiens, Harmonizome dataset KEGG Pathways

Link: http://www.genome.jp/kegg/pathway/hsa/hsa04640.html
Set type: pathway
Association: protein-pathway associations from curated pathways
Measurement: association by literature curation

Genes (88):
CD1E, CD1D, IL4, CSF3, CR2, CD3E, IL7R, KITLG, CD5, EPO, ANPEP, HLA-DRB3, CSF3R, ITGAM, GP1BB, CSF2RA, CD3D, IL11, IL5, EPOR, GYPA, CD8B, IL6R, FCER2, HLA-DRB4,
IL3RA, CD7, ITGA1, IL7, CD14, HLA-DRB1, ITGA2B, CD1C, GP1BA, CD3G, CD33, TNF, CSF2, CD24, GP5, IL1B, IL1R2, IL1R1, CD8A, IL4R, IL5RA, FLT3LG, ITGA2, ITGB3, MME,
TPO, IL3, CD37, GP9, CD2, KIT, TFRC, CD4, IL1A, CD34, HLA-DRB5, IL9R, ITGA4, IL2RA, DNTT, CD1B, MS4A1, CD36, CD55, CD19, THPO, CD1A, ITGA3, IL6, CD44,
ITGA5, CD9, CD22, FLT3, CR1, FCGR1A, CD38, HLA-DRA, CD59, CSF1, CSF1R, ITGA6, IL11RA
